piretanide
Homo sapiens, DSigDB

Evidence: PubChem bioassay activity

Targets (8):
- AR (androgen receptor): Potency 11.3588 uM
- EHMT2 (euchromatic histone lysine methyltransferase 2): Potency 17.7828 uM
- HIF1A (hypoxia inducible factor 1 subunit alpha): Potency 1.0 uM
- NR3C1 (nuclear receptor subfamily 3 group C member 1): Ratio Potency (uM) 8.75673 uM; Potency 9.0993 uM
- PAFAH1B2 (platelet activating factor acetylhydrolase 1b catalytic subunit 2)
- TNNC1 (troponin C1, slow skeletal and cardiac type)
- TNNI3 (troponin I3, cardiac type)
- TNNT2 (troponin T2, cardiac type)
